HIC2
Homo sapiens, Harmonizome dataset JASPAR Predicted Human Transcription Factor Targets 2025

hypermethylated in cancer 2.  (NCBI Entrez Gene Database, 23119)

Link: https://ncbi.nlm.nih.gov/gene/23119
Set type: transcription factor
Association: target gene-transcription factor associations predicted using known transcription factor binding site motifs
Measurement: association by computational motif search

Genes (2500):
NCAPG2, CT45A8, TRIM74, H2BC4, TSPY10, POFUT2, NPIPA2, SHTN1, TRIM50, FKBP6, H4C15, H3C7, FAM25G, H2AC11, SLC25A6, CT45A10, CT45A7, NPY4R2, VSIG8, MMP28, PTGDS, SLC22A3, PEAK3, LCN10, TOM1L2,
UPK3A, PITPNA, LY75-CD302, TNFRSF25, RAB3B, DHX58, DRC3, PLXNB3, SLC25A23, POTEB3, SERPINA1, NPIPA8, RSPO4, GJC2, SLIT3, CTAG2, MYO1E, MYH9, PRX, SERPINA9, CTAG1B, SPNS1, GLS2, CSNK1D, DNAAF3,
ZFR2, RAD21L1, CLTCL1, EDF1, DSC3, SLC39A13-AS1, EXOC3L4, RASGRP1, SULT1A3, FAM163B, CHD6, SCGB3A1, SLC4A1, PTGER1, UNC13D, DOK7, DCST2, DCST1, SEC14L2, SULT2B1, GMIP, EGFL7, AHNAK, RCAN2, CYP11B2,
SLC17A9, SEMA3B, ANAPC4, TM7SF2, TSTD1, CERS1, SLC6A4, PRKCD, POTEF, OPN1MW3, SIGLEC16, DSTYK, CPNE2, C1QTNF1, LOC107987479, MIA3, TEKT4, GAL3ST3, SLC6A19, KRT19, R3HDML, DMPK, ZNF77, EPPK1, S100A9,
AVPR2, FAM9C, UNKL, COL18A1, OSBPL2, OSBPL7, FUT7, LHB, CALHM1, RBMY1D, FKBP10, SLC34A3, P3H4, DPEP3, BRD9, TRIP13, SP7, MISP, FES, PLXNA1, FBRSL1, ZNF467, BAIAP2L2, PMEPA1, WNT11,
AK1, BMP7, CYP11B1, DSCAML1, LGALS3, WDR6, SRPK3, MRPL14, CGB1, GALNT9, KLK6, CXCR3, NPPB, SUMO2, H2AC19, ACOX2, KRTAP5-11, KCNH1, THOC6, SYT5, TRPM1, FUOM, RELA, SHARPIN, FAM9A,
TNNI3, PPP4R3A, SPIN2B, ANKRD13B, OR6B3, CHD4, ARHGAP30, ARAP3, TBC1D3I, ARL8A, OLIG2, LAPTM5, MIPEP, TEX44, CPXM1, ZNF367, TBX10, PVALEF, KNDC1, KCNH8, ACTL9, HAPLN3, DMKN, MYLK2, STRA6,
CST7, MSANTD2, BTBD17, STRBP, LIN9, SFTPA2, PHGDH, EPX, INPP5B, ADIRF, RHOD, MAP2K2, IGLL1, GALNT18, ZNF395, LY6D, SYNGAP1, TIRAP, MRGPRX3, SUPT20HL2, PCBP3, SBSN, SLC17A7, ASMTL, SLC6A12,
SH2D3C, LENG9, ATP2B3, TTLL1, FRMD3, CHRM1, IGFBP7, ARID3A, SNTA1, PHC2, INPP5D, NRP1, FAM219A, CD19, TNFRSF6B, TAF11L7, CCM2, STON1-GTF2A1L, CGB8, PHYHIP, MPG, CDC45, ADAMTS9, SPEGNB, RBMY1J,
PRSS58, RBMY1B, TOMM70, PPP1R9B, COPZ2, SIGLEC9, ABCC5, XPNPEP1, EPOP, DRD1, IL17REL, SLC19A1, GJD3, GAPDH, CELA3B, PRICKLE1, GATA1, SDHAF1, TWF2, MPDU1, CHSY1, ZNF385C, SLC48A1, LDLRAD1, QRFP,
NPFFR1, LPAR5, ZNF316, TLX2, SULT1A4, KPTN, LCK, GPR68, EDN2, ARHGAP23, CABP7, FGFR3, PDIA2, SLC16A14, AP3B2, CASZ1, PCP2, CD151, PERM1, SIK3, CNIH2, SMIM29, CFAP157, GUCA1ANB-GUCA1A, FCHO1,
DNAJC18, ASTE1, IKZF1, COL4A4, SLC9A7, IL1R1, CYRIA, RTL10, SHMT2, NKPD1, SPON2, PIKFYVE, TMEM171, LRRC14B, ESRRG, MATN1, NGF, ANKRD16, SACK1C, AJUBA, NHERF2, DUSP13B, GPS1, PXMP2, HELZ2,
LARP4B, NHLH1, TSEN2, VPS26C, RBM12B, APOA5, FLOT2, NAA10, KDELR2, ARHGAP4, CBLN1, RGMA, WDR97, CTRB1, URI1, BCAT2, GDNF, UPB1, LYPD3, MAD2L2, HNRNPC, CDHR1, CCNI, ARHGEF11, UCMA,
OBSCN, TRADD, ELL2, GPR78, MPP2, NEUROG3, CBY3, SFMBT1, CAPRIN2, DDTL, TBC1D3G, MINDY4, DUT-AS1, FBF1, FNDC4, FAM181B, FAM110C, GFRA2, USP3, CHURC1-FNTB, TSPAN32, TMTC1, KCNQ4, MYOZ3, LGALS7B,
COX19, CARD9, USP32, MDK, PPCS, MIURF, FANCC, RARG, CHRFAM7A, AMFR, RTP3, CACNG1, NXPH4, NUSAP1, L3MBTL4, ZNF593OS, FAM236C, DCXR, DCDC2C, PRSS8, TXNL4A, SBK1, TMC6, CORO6, SCYL1,
SLC6A20, TPGS1, RBFA, IL4R, SLC27A5, ANXA8L1, TCN2, TNS1, TNFRSF1A, PES1, NBPF10, TMEM86B, NCS1, ECHS1, CRYGN, TNFRSF14, NR0B1, MTRR, GPRIN3, SLC15A3, CCDC158, GRIK4, SLC23A3, DOK4, MUC17,
HSF4, TRPV3, RTBDN, GRID1, SHLD1, LINGO3, CANT1, FSCN3, TAAR5, TMEM151A, LRRC4B, KCNK17, CNFN, EGLN2, ATP5MC3, TINAGL1, ZNF428, RAPGEF5, AGAP5, DCLK2, AWAT2, SLC12A3, NFATC3, PARP15, BIRC5,
LYPD8, FXYD5, LNP1, CCDC169-SOHLH2, UFD1, FAT2, TPGS2, AGRP, S100A8, BCAR1, PALS2, ARL17B, MOB2, IPMK, DRD4, KCNK3, GH2, ATP8B3, CRIP2, GGTLC3, MVB12A, BST2, SLC25A2, KCNN4, AQP2,
DHX34, TFR2, FBXO10, EPB41L4B, MUS81, MLKL, PRCD, FLT1, LRRC75A, KCNK4, BCAS4, PCDH11X, HEATR3, SH3GLB2, HIP1, ARHGEF19, REPS1, DPEP2, SLC5A8, HECA, HNF1A, CEP170B, ST6GALNAC2, SLC35H1, CTSA,
SERPINA6, AXL, ETV4, RSPH3, SARDH, WSCD2, WDR83OS, BMAL2, BDNF, S100A2, TGIF1, PNMA8C, SPATS2L, SSR2, KCTD11, GPNMB, MMEL1, CORIN, GRPEL1, ETFA, CNN2, ERAS, CXCL14, OAT, SDR39U1,
SPACA6, RNF123, TUBB, TMEM54, TSKS, IRX6, PHB2, UCN, RNF212, BHLHA9, REC114, C1QL1, EMG1, ABCB6, ONECUT1, TGM2, GPR139, PROC, CT45A5, EPHA8, CABP2, CLPX, DPYSL3, ISY1-RAB43, KATNAL2,
ASPDH, JOSD2, BIK, CCDC122, NIPAL2, DNAJC24, DHRS4, KCNJ3, DCDC1, FAM131C, POTEG, PRAMEF7, EEF1D, PRCC, KRTAP10-11, PRB2, EID2, KLHDC7A, PLA2G2C, MMAB, MYL5, PTGS1, FOLR2, SLC7A11, IL24,
IGFBP6, QNG1, AZIN2, GPHRA, LRRC23, ALPP, ZCCHC24, HAGH, CDPF1, FAHD1, TCIRG1, FNDC5, CIDEA, BLVRB, LTBR, EML1, ADAM33, FGF22, COL1A1, HCN1, OBP2B, MRPL30, C1QC, EEF1AKMT4-ECE2, SEPTIN6,
BOK, SNRPD2, TRPT1, CTSE, ZIM2, ZNF33B, CST4, MXD3, NLRP6, PEG3, SCAI, SDK2, SHISA5, TMEM151B, SLC6A18, RNF152, KLF15, ERO1B, CARMIL3, PLPP4, CCDC154, PRNP, OMA1, SPNS3, MYL7,
TNFSF14, COL4A3, CDC7, FPGS, PRKCA, ALOX5, PEDS1, CDKL1, CASTOR1, TBC1D17, SYT2, RIN1, YBX3, RUSC1, LCNL1, CLK3, POU3F1, RNF223, TTC34, POLR1D, RTP4, FBLN2, NINJ1, CLTB, OTOF,
PLA2G3, EPB41L3, HERC3, IGFALS, CDHR5, GTSE1, JMJD7, RASGEF1A, DAND5, CCDC28B, KCNJ18, RASIP1, JMJD7-PLA2G4B, LRRC56, MEGF6, SBK2, SLPI, TAS1R3, ASPNAT, KLK15, MRPS15, KCNK7, PRKAR1B, CD99, PHLDB3,
SOHLH1, TMEM238L, MRPS2, COL11A2, CYBA, FAM120B, PPP1R3F, NEFH, NPIPA3, HAUS7, GPR20, KLF10, PLEKHA6, NDUFAB1, CD300LF, AK7, EPHA2, MLXIPL, PRR36, CHRNA5, KRT16, CALML5, DEAF1, SCAP, S100A4,
S100A3, BACE1, SIX4, TGFBR3L, BGN, SP140L, GLDN, NRN1L, SPPL2A, ZNF697, FBXW4, ANGPT4, SPIB, H2BC15, CENPS-CORT, NRCAM, FLNC, CD68, PNKD, ZNF181, TNFSF12, TIMM17A, CIMAP2, AFG2A, GALNTL6,
PTPMT1, ZBTB7A, XBP1, ZNF592, SCARF1, PAQR6, CBFA2T3, GRSF1, WDR53, TBATA, SLC43A2, MAZ, ARF3, HACD1, ATP2B4, MASP2, GIPR, HTRA4, SFTPA1, MAB21L4, NLRP14, BEX2, PRPH2, MAOB, LOC102724652,
PTF1A, ZNF214, RARRES1, TFCP2, ANKRD44, TBC1D3, GNG13, SHD, TNFAIP2, SLC16A8, TTC39A, DNASE1L2, PLIN4, CHRND, MED24, PLEKHG5, E2F3, RASAL3, FCMR, TBC1D3B, MEAK7, GATD1, GRAMD2A, CDHR4, HOGA1,
CROCC2, RHBDF2, MFAP2, PLIN3, SLC26A8, ACTA1, EXOC3L2, KDM4C, RETREG3, LKAAEAR1, TNFSF12-TNFSF13, CAMK2A, EMC9, BTBD8, MESP1, TBC1D28, LPAR2, RNF224, ZBED1, DHRSX, GRIFIN, ATP8B4, PMF1-BGLAP, ECEL1, CYB561,
FMR1NB, APOBEC3B, LINS1, NPIPA6, CDC42EP4, LSMEM2, IGF2, HELZ, CBX8, CSNK2A2, PAEP, WDR38, LRP11, TACR1, MYEOV, TBC1D3L, RFLNA, ADCY6, EIF4EBP3, TSPYL4, CDH15, BIN2, NTNG2, CCL1, CDX2,
BCL11B, CIMIP7, LHX5, RRM1, NTRK1, SLC10A1, PTGER3, CHMP4B, ARPC4-TTLL3, CKLF, TK2, LIN37, FREM2, CKLF-CMTM1, TSPY8, TSPY4, ENOX2, BTBD3, TSPY9, OLFML2A, ARL16, LRRC3, OR14C36, HPGD, AVIL,
ARHGAP27, BCL3, KIAA1328, ANKRD39, FGF6, BOLA3, ZAP70, KRT72, PAM16, ABCG5, PROKR2, NEURL3, FGF4, MBD4, SNAPIN, SFTA2, CRABP1, CDK20, NOL12, ANKRD30A, PRPS2, CSH2, CSH1, SYSRN, NPHS2,
ARFRP1, STK10, SPRN, TCF3, CPLX3, FGFR1, DPYS, BLK, HGS, POLR2M, CATSPERT, LCE1A, TNNT1, SLC5A3, FAM89B, RXFP4, PRR14, HGH1, HSPB3, CHRNG, SPSB1, GDF6, VSIG2, ARTN, LGALS9C,
TMEM242, OTOP2, CYP24A1, TRIM54, FGF13, PIK3R5, CTDSPL, CYSRT1, PKN1, NALCN, NPRL2, ZBTB47, GPR156, ADA, P3H1, PLCB4, ZNF682, KRT86, STX17, ADGRG3, CYP21A2, NEXMIF, CGB3, MAGEB6B, GGA1,
PTGES2, HSPB1, HCAR3, HCAR2, FITM1, AGBL5, PGM1, HAX1, YIF1B, SLC16A3, PLEKHG6, SLFN12, TCF25, TSPAN4, CRYBA1, AADACL4, STON1, EFNB1, CHST9, GSDMD, GAS2L1, MARK4, LHX9, EPHA6, PLA1A,
MIEN1, NAALADL1, CALML6, FZD5, TBC1D20, EXOSC7, GH1, RHBDF1, LRIG1, OPN1SW, RARRES2, OXER1, SPDEF, MAP3K9, RHD, STX2, LMBR1, DNASE2, TNNI2, ECSCR, PITPNM3, FBXL7, TMEM26, LILRA4, SLC22A11,
SCARA3, TBX21, TMEM11, CCR7, VSIG4, RHCE, RAX2, ROPN1B, PNO1, HSPBP1, TRIM52, CD59, BRD7, CEP70, FLCN, GLMP, MAP4K2, PTK6, OR52W1, MED12, CCZ1B, IPCEF1, TSSK6, RGS9BP, PANX2,
MMGT1, SLC2A9, POLR1G, DNAAF10, GCHFR, LYPD1, GABRB1, DDX23, GABRA4, DENND2D, PRSS38, PABPN1L, THBD, DHH, MAP3K15, BIN1, FBXO30, FAM78B, PIP4K2A, NPAS2, TEX30, ANXA5, SLC25A29, SMCO4, VEGFB,
TIE1, TMEM79, SLC2A11, GJB5, BAHD1, LRFN4, NUBP2, ICOSLG, PRSS12, SLC9A3, VWCE, OTOS, SLC49A3, CSHL1, USP6NL, PPHLN1, FLNA, YAF2, MT1F, SSH3, SPTSSB, CORO2B, GNAZ, FAM120AOS, CASP6,
FNBP1, PHTF1, NLRP2B, MALT1, ZNF212, MAGOHB, TREML1, CEL, LHFPL1, NLRP3, ALDH1A3, FAM110D, FBXL15, ATOH8, MMP24, KRT78, TDRD3, GPIHBP1, PTPRS, MAN1C1, GFUS, OGA, CENPX, SLC67A1, SPTY2D1,
BEAN1, CLPB, PIP4K2B, KLHDC8B, SNRK, PCDH11Y, DLK2, TSPAN6, CLDN19, DUSP13A, SPZ1, PRDX3, ZNF34, RGPD1, MTFR1L, NME6, SFT2D2, PTPN18, SHANK2, CLMP, HTR1D, GPN3, LYL1, SERPINA2, EVPLL,
PARD3, SCX, HHATL, KNCN, CACNA2D1, NLRC3, LDLR, LLGL1, SPTBN4, TAF9, FZD9, MAGEA9B, CHRM4, TWIST2, MYO1G, OXT, FOXJ3, PKN2, BGLAP, CRMP1, SEZ6, MPST, KIRREL2, CD5, FAM3D,
BICD2, GAS1, TMCO4, MRPL36, PPM1F, TMEM119, ATP6V1G2, COL13A1, SLC25A4, CEACAM4, STX1B, FFAR1, AK6, PANK1, ATP5PD, MYL11, SHISAL2A, CEND1, PPP1R26, ADAM17, HOXA3, UBL4A, SMIM12, FBXO47, IMMP2L,
PPP1R14C, ADCY7, AP4B1, NDUFA13, RAB3IL1, REV1, LAMP2, NUMA1, AIPL1, SP8, BCAT1, ERN1, ZFYVE1, USH1C, TRANK1, ATP13A1, RLBP1, RALGDS, FAABTP, DEPTOR, IL27RA, THOC5, COASY, NEURL1, TFF2,
TUBGCP6, PI4KB, ATOSB, ADSL, TRIM5, HNRNPK, CLDN25, OR56A3, PDGFRB, SDHB, HBEGF, SMDT1, SIRAL2, GPANK1, SAP30L, PLIN1, KLHL35, WDR31, TUBB2B, STARD8, HRNR, TUBGCP5, BFSP2, FAIM, ACOD1,
SLC36A4, ITGA2B, BCL2L10, NADK2, NTN3, TAPT1, LRP5, CPVL, NFATC2, TNFRSF21, AMOTL2, ZNF787, ANKRD65, TGFA, TTLL10, SBDS, FIGNL2, GNA13, DMTN, TBCD, DCSTAMP, GEMIN7, GPR179, CHRDL2, TET3,
ADAMTS16, FXYD2, WAS, NPB, SYNGR3, RPLP2, TERT, CELA3A, HOMER1, DDX41, ELL, PROKR1, LAX1, CEMP1, RBM15, CYB5R3, RNF157, CPNE7, MTMR4, C1QTNF5, LMTK1, HS1BP3, SEMA4A, EMID1, LOC112694756,
TMUB1, LYPD2, HOXA4, KLC4, EPOR, DALRD3, ZNF429, GPRIN2, OTUD7A, TMEM161A, LGALS3BP, OR2V1, CELSR3, ENKD1, GRIP2, POLK, NUDT22, ARL4D, GALP, DGKG, RPL38, ANKS6, ZNF792, UBE2H, F8A3,
EFNA3, MATK, PKMYT1, BTC, PLIN5, FBXL6, BCL2L2-PABPN1, NFE2L3, FAM78A, ARHGAP9, RECQL4, SRPX, SLC41A1, GNB1L, ZNF608, DPP6, SMIM40, LY6L, H3C13, NR1D1, THRB, SHISA4, ENTPD1, WFDC6, LMNB2,
FGF19, SAP25, LCN12, SUSD4, ST3GAL1, SYT13, PRRC2A, DIPK1C, H2BK1, C5AR1, POTEI, POTEC, GGTLC1, ZNF114, GAS2L2, LRRC37A3, GDPD3, PIDD1, MKNK1, MOB3C, ISLR, CCL15, SNAPC4, LCN1, AVPI1,
MATN3, CLPS, NTSR1, SLC24A4, CETP, LRRC34, LYZL4, ISLR2, GNAS, LRRIQ4, DEFB124, SCOC, CDA, ZNF853, PTPRN, RING1, ARMC12, ASIC4, KIAA1614, ADORA2B, FBH1, MYMK, SPIN2A, LGALS12, AUH,
SEC14L6, CREB3L2, SNAPC3, PAGE3, PRKDC, RHOT2, CRNN, RAB40B, RFX5, KRTAP19-2, APOE, CEACAM19, TBC1D26, ITPKB, DHX33, ITIH3, MYL3, MYL9, C1R, MUC21, PCDH9, SLC25A20, VAMP2, RSPO1, ASB12,
CD300LB, LRCH1, MCM4, CXXC1, SPATA31A6, WEE1, AKR1D1, RTKN, SCRT1, PARS2, CCDC121, VPS72, CYB5D1, SMTNL1, DPP7, ZNF197, SAPCD1, FZR1, MAIP1, TMEM269, ART3, SMIM14, MAPK3, CCDC59, ZMYND12,
UBE4A, GUCA2B, SPDYE2B, NISCH, KCNMB3, SFXN5, SERPINE2, SPDYE1, SPDYE2, OVOL2, SAMD11, MSH3, YARS1, DHDDS, RBFOX1, TCEA3, JPH1, PLK2, RGPD2, NUDT6, PPME1, ZG16, H2BC17, ITGA8, CNRIP1,
FECH, ZNF653, BCL2L14, SLC38A8, NTN4, INTS12, OCIAD2, TMEM201, FBP1, PDE2A, MYBBP1A, KRT9, PHC3, ECE1, PLA2G4D, PRSS56, LDAH, FSTL4, MSL3, THEM5, PTPN7, TGM1, CACNG7, PITX3, COL2A1,
EPHB2, NCK1, GOLIM4, KLLN, BEGAIN, GRIN2D, STOML1, CPSF7, MTA3, FSCN2, ZNF555, PCDH1, SFTPC, ZNF180, ASPG, PML, CHTF18, KCNJ5, SH2D5, OSGIN1, MUC2, ACTG1, SACK1G, COLEC12, ZNF16,
PITPNM2, RAB4B, GGT6, TNFRSF18, PA2G4, IGF1R, RNF186, DOK2, MIOX, IARS2, ELOVL7, NOM1, CARS1, FAM237B, GALNT17, NUPR2, ERFE, INSYN1, CIMIP3, MLDHR, DRC11L, STH, SYT7, SAMD4B, EZR,
SLC25A37, RILPL2, CHI3L1, PHF1, EPS15L1, HOXD4, DNAJC14, MECOM, TMEM132B, MUC5AC, RORC, PRSS50, MECR, PCYT1A, RHBG, PAQR7, FGF11, RCC2, NFX1, PSD2, NRSN1, CYP17A1, PFKFB4, ZNF564, CNDP1,
ATRAID, ARHGEF25, SMIM5, MOGAT1, GMFG, PLAG1, MYOM3, FBXO2, MFAP4, LILRB2, CD300C, AIFM3, IFT25, CELF4, RELL1, ERBB2, BLMH, ACOT8, ZSWIM3, MAG, FXYD6-FXYD2, STXBP6, SYK, OPLAH, PPM1J,
NGRN, FYTTD1, F3, C1QA, MFSD1, PKD2L1, BEND7, SELENOO, BMERB1, TEDC1, CPLANE2, ODAD3, ZNF875, TMDD1, PNMA6E, SPMIP5, CIMIP2B, USP35, LIME1, INPP4B, KCTD21, RGS18, CCL28, MMP15, DDX50,
PRELID1, FEM1C, DIO3, RAB24, CA9, PRMT5, FGD5, HTR7, NCBP2L, KIN, MUC3B, ACSL6, DUSP7, ATP5F1C, TEDC2, CCDC197, CRIPTO3, HSD17B8, NIPAL4, TLL2, SCAF1, VAMP3, OLFM3, PRMT3, HPCAL1,
SNX29, CSK, TANK, SYCP1, FGFRL1, MUC12, CTBP1, BCKDK, ITPK1, IFITM10, ANKRD40, ADAMTSL5, GPR25, COL8A1, KCNJ4, IFITM1, ATP11A, PEMT, ARFGAP1, ANAPC15, ARMCX5-GPRASP2, DGCR6L, KMT5B, CATSPERZ, CCDC188,
LMX1A, CSF1R, HOXA7, TPTE2, CDCA8, TTC13, P2RX5, ALS2CL, KDF1, TBC1D14, LRRC41, FBXO32, KEL, ZNF479, PARG, MOXD1, CYP2W1, RBKS, CCNF, FRMPD3, PDE8B, PROM2, EPHB6, PRDM8, CDK13,
MSANTD3-TMEFF1, FTCD, RABL2B, FDXR, SOX10, CD1D, ARV1, IL3, LEF1, POLD2, CEP164, PRELID3B, TENT4A, POLGARF, NOTCH2NLB, GLT8D1, ALG6, TPI1, CCL19, SERPINA4, SERPINA5, OPRK1, MMP9, ALDH2, NIPSNAP1,
C2CD2L, PSTPIP1, SDC4, KRT76, CHADL, LILRA6, PCOLCE, ZNF250, LRRC71, SOAT2, USP49, CERS4, ITPKA, FOXP3, PAPSS2, TMEM82, PSENEN, ZNF577, PPM1A, RASGRP4, INAVA, ZNF683, PPP1R14D, WFDC9, LCE1F,
ILRUN, CSF2RA, DDX5, CYGB, NWD1, CLN6, MCPH1, DDOST, RFPL3, SLC50A1, TMEM233, FKRP, ELOB, SORBS1, DVL2, FRMPD1, RAB42, MRPL58, IL3RA, CNKSR3, GRK1, PSMB11, CLDN3, VSIR, VPS53,
SCLY, ZC2HC1C, GAA, PNPLA7, TOX4, TOMT, SPACA9, SGMS1, RTN4R, ZNF660, IL36A, OR8D2, CHPF2, POP7, CHPF, PSG8, NFKBIZ, CDH17, NTN1, NT5DC1, TEAD4, MRPL12, SCARF2, PCDH10, CLDND2,
KRTCAP2, SLC6A16, ZNF629, PRAMEF12, OGFRL1, ACAA1, LPAR6, NEURL1B, TSSK1B, ZNF480, GAD2, CCNYL1, CDRT15, MPL, ERC2, TRIM46, CRCT1, LITAF, DET1, FAM131A, EPS8L2, ANKRD23, TRMT61A, ZNF507, VPS41,
GPATCH4, LAMTOR3, ACSL1, NECTIN1, TENT5B, DAAM2-AS1, TAF11L6, TAF11L3, TAF11L4, CLSPN, RPS23, CHMP2A, ZNF536, AMACR, LANCL3, BLOC1S3, AGMAT, ELF5, TPTE, F5, ITGA2, PLA2G6, SLC25A30, CEP120, SLC38A3,
PLD2, RHBDL1, FCN3, FAM227A, THEM4, KCTD2, NRGN, HMGA2, HRC, ABCA3, TCEAL6, CLCN2, KIF25, CBY1, SH3RF3, LMO1, AGTRAP, TIMM17B, ARHGEF38, SEMA3F, CASKIN2, ASIC3, LTF, RPL22, PROX2,
KRT81, LCE3B, PDE4C, RARS1, TAF11L11, PALS1, ERLN, DRC4, NHSL3, HSFX1, COL6A2, GAB3, FBXO39, RALB, ICAM4, CYP26A1, PRLH, PSMC2, ZFP57, PPBP, OR52H1, CATSPER3, SLC9A5, ELOVL5, TAFA3,
PPP1R13B, AMER1, TRIM9, NUP62, UBALD1, TRAPPC5, FBXO41, EMILIN3, HMCES, PHLDA3, LRRFIP1, SMG5, COX14, ERAP1, FXYD4, METTL21A, RAMP1, DNAH3, S100A6, MROH6, MEA1, MTHFD1L, PAX8, PNMA3, IRAK1,
SACK1H, CLDN9, CBLN4, ADGRB2, STK25, MTSS1, LRRC3C, LTB, CCDC40, ANO9, IQANK1, LINC02210-CRHR1, GAMT, CDH19, KMT2A, ERN2, HORMAD1, PDE6B, HRH3, CDSN, FKBP8, TMEM250, GCNA, CNGB1, KRT35,
ABHD14A-ACY1, MRPS6, PRR33, TTC16, INF2, PROCR, XAB2, HOXD8, WFDC8, DSN1, NXNL1, CUEDC1, LRRC45, KIAA0513, MGST2, APOL3, CLCNKB, CDC25B, TMPRSS13, TMC3, MYO1F, TOR1A, SLC3A1, KIAA0319, SLC39A1,
LYZL6, NOL6, SYNPO2L, FUCA2, ALG1L2, PRKAG3, FAM168A, CYP3A7-CYP3A51P, CENPB, SLC45A2, TTC7A, NDUFV1, GPCPD1, SLF2, FAM246C, FAM246B, RMI2, HDGFL1, CCDC6, DEFB119, OR2H2, ZFP82, CRIP3, MCC, NKG7,
LIPT1, FMN2, NPRL3, LRG1, MEI1, ARHGAP31, PSMC1, IRAK4, TSGA10, ALKBH4, DEPDC4, CCR1, ST3GAL6, MGAT4A, DISP3, ABCA12, PFKFB1, NT5C1B-RDH14, ATXN7, MIA, LEAP2, FAM185A, ASDURF, TIMM44, HSFX2,
OPTN, TSPAN16, RBBP8NL, CHIC1, USP12, CTXN1, NTF4, DENND1A, UPF2, KRT6B, KRT6C, KRT6A, SYNPO, CCDC27, ALDH3B1, DPM2, FASN, HMGCS2, WDR45, NODAL, ZFPM1, TBC1D10B, MAMDC2, ADGRA1, ERICH4,
SPG7, RINL, ENDOU, TRIP6, UNC93B1, SMIM22, PTPN3, IL12A, PRPF6, SLC24A5, LIMS2, KIF26A, ATL2, ZNF296, PITX1, NPY, VEGFA, TENM1, CCDC71L, GSTT2, PSMF1, RNF130, ANKRD11, NR2C1, PLEKHB1,
PNCK, OLFM2, HADHA, CCDC142, OSBPL8, PKP3, ELMO3, HCRTR1, SLC46A2, ZNF205, VWA5B1, IMMT, MED25, LHCGR, RNPEPL1, SHC3, ZDHHC14, SPSB2, CCDC81, TMEM9B, RPS11, GGT1, LTBP3, MAGEB3, IRF6,
SERTAD1, SERTAD3, HMCN2, TMEM239, CTU1, MSX1, HEBP1, LSP1, NELFCD, PRR5, WIPF1, GPR37L1, UXS1, USP48, CEACAM7, GSG1L, DUSP2, RHCG, TUT4, CBARP, PALM2AKAP2, FNDC11, TENT5D, SEPTIN12, CIMIP2C,
SPMIP6, CCDC71, ACTN3, ACTN1, BIVM-ERCC5, CD247, GPR61, FAHD2B, COMT, SORCS1, ERCC3, GTF3C1, STK11, CERS6, LEO1, APLNR, LRRC47, PMP2, GBA3, B4GALT2, ZKSCAN2, DEFB118, ARMCX2, PSMA7, CLHC1,
EIF3I, USH2A, ARL4C, ZNF764, SLC10A7, BIVM, RXRA, MZF1, AIRE, MPZ, SLC37A4, ITGB3BP, MUC22, NUDCD3, CA12, ZSCAN21, TDRD1, TDRD5, AP2S1, ZNF185, SIRT6, UBE2V1, ATPAF1, EDEM2, FREM3,
ZDHHC7, LRTOMT, LOC102724560, ANKRD24, NCALD, ZER1, P2RY4, ATP13A4, IL36B, PPP2R5E, THPO, CD79A, COG7, EXOC3L1, C3, PAPOLA, NEURL4, SHQ1, TECR, SPI1, GPX3, MDC1, LRRC51, MARCHF8, NSG2,
FAM174C, KATNIP, TBKBP1, UBA1, APOF, TIMP3, HOXD10, CACNG3, GUCY2C, ENPP7, HAP1, HNRNPCL4, PDK4, ESPNL, EHMT2, LOXHD1, CDH22, RGS8, IFI35, DEXI, CHST14, TNFRSF12A, SCNN1A, CCDC106, CRISPLD2,
CHCHD10, MROH7, TMBIM1, CEP192, HNRNPD, HOXD9, GML, UBE2L6, YDJC, PCED1A, ENDOV, BANK1, OR3A1, ZNF823, INS-IGF2, NOP56, IRF2BPL, CYP2J2, ITPKC, REEP6, TTC38, GRIK3, PPP6R2, FOCAD, ARHGEF26,
RXRB, DPYSL2, GRIN2C, YJEFN3, NMNAT2, NCCRP1, RAPGEFL1, STC2, DTNB, SMIM7, TNFRSF4, INS, BHLHE40, BSN, SLC39A7, TRIM72, SSTR4, MLEC, SLC30A3, COL16A1, ARHGAP36, MUC5B, GJB3, AKT3, PNMA2,
FOXA2, FBXL8, CPXCR1, LRRC8D, FAM167A, EPN1, DNAJC5G, ENPP2, CAMK1, SBK3, GGTLC2, IL15RA, MAP1LC3B, CBLN3, S1PR4, NHLRC1, L1CAM, RANBP1, SSNA1, C2CD2, PDPK1, CCND1, ASH2L, TMEM126B, PDS5B,
MGAT4B, VPS16, TLE5, FDX2, CCDC9B, H1-5, SEPTIN5, BCLAF3, PLPP7, FREY1, STPG3, CIMAP1B, TMT1B, PPP1R13L, WNT10A, ANAPC7, SPRR4, CTSH, ZIM3, ITGB3, ZNF83, TMEM130, DENND2A, CBX2, BPIFB6,
ANKAR, IGFBP4, HS3ST6, RASGEF1C, MCTP1, BATF2, RTN4RL1, FOXO6, ALG11, FCGR3B, KANSL1, OSMR, MYSM1, PRSS36, UBA7, SLC39A4, ASPA, GJB4, ZBTB46, IRAK2, RTN2, URM1, MUC1, SYBU, PRICKLE2,
PPP3R2, JAG2, TREM2, FMNL3, GCLM, KLHL34, FFAR3, PYCR1, PACSIN3, COPE, PNPLA4, POU2F2, CYCS, PRPF38B, MAP6D1, CMKLR1, TSPAN5, MYH6, CASTOR2, CENPVL3, H2AB2, SMIM46, TTC27, CASQ1, POC1A,
SEL1L2, MAPK4, POTEB, MAFK, MS4A6A, SPACA5, FCGRT, VAMP5, WASF1, CDC40, CYP4A11, ARHGAP6, ACTL6B, ITGAX, OPA3, BHLHA15, TM4SF19, CYTH3, LHX3, FRYL, FCHSD1, ADGRD2, CTSZ, XIRP1, LRRC17,
COPS3, COL1A2, PATE4, COMP, TNFRSF10A, VILL, TMEM132A, ACD, LMTK3, ONECUT2, SNN, CSAD, NAP1L4, FUT9, PURG, TNFRSF10D, TRPM5, DUOXA1, LRIG3, KCTD9, WRN, ASCL5, SLC25A21, DBH, CLCF1,
P4HTM, LGALS9, TREML2, TTLL7, PER3, ABHD14A, OLFM1, PQBP1, RAP2B, CORT, DRICH1, USF1, QPCTL, PCBD1, HES6, TMEM120A, ADAMTS3, SRMS, HIBCH, IFI27L2, FOSL1, RPL15, DEFB104A, PLCB2, GLI4,
MRPL34, SAA2, POU2F1, RANGRF, ASB9, TMPRSS4, BATF3, SLC1A7, KCNQ1, TUBGCP3, KY, TMOD3, RIOX2, EEF1AKMT4, GREP1, SPADH, CCNA2, POMT1, PSMD13, PAGE5, DAPL1, POGK, NTN5, CAMSAP1, ANKRD50,
COL9A3, TSR3, SFRP1, AEBP1, HSD17B4, VPS51, CNKSR1, AQP4, UBL7, HDAC6, RSAD1, ATP6V0A4, DHPS, IL13RA2, PHOSPHO1, LMF2, CSF3R, SP100, TRAPPC2L, TLCD2, TNFRSF10B, UQCR10, SULT1C3, CD80, CIB4,
TMEM210, UCHL5, GLB1L, PIEZO2, TMEM184B, NCEH1, KRT73, LEMD2, LGR6, GNPTG, PLP1, RAB21, SPATA31A7, SLC5A10, SIRT3, NEU2, VSTM2B, LMAN2L, PGAM4, SPATA31A5, CUTA, MVK, GGNBP2, RAD23A, ZMAT5,
FRMD6, OR2A25, ISCA1, HINT1, STXBP2, SGSM1, PDZK1IP1, ZNF773, IFRD2, PRRT2, GABARAPL1, SCART1, ITPRIP, PLEK2, FBXO24, KL, ATP4B, SHROOM1, ASB2, RPL26, DUSP6, VGLL2, POLG2, KIRREL1, BICDL2,
MICOS10, CD8B2, TEX51, SMIM39, CATSPERH, ADORA3, HDAC2, HELB, CSNK1G2, CTNND2, CLPSL1, GALNT11, HOXD12, GMPPA, EFTUD2, CYP2A13, SACK1B, CES3, FGFBP3, GPX1, FASTKD1, CEACAM6, GM2A, HPS1, DPEP2NB
